SOX2 (SRY-box transcription factor 2)
Homo sapiens, ChEA3 tissue library, circulatory

Content: genes co-expressed with the factor in samples of this tissue

Co-expressed genes (300):
ST8SIA6 SLC6A6 EMID1 ALDH3A1 BDH2P1 CIMAP3 JPH4 PPDPFL EIF4BP2 AQP5 CROT RPL7P5 RPL5P27 MTND6P22 PCDH17 RP4-738P11.3 FOXB1 FTH1P16 RP11-476B13.2 RPL23AP63 EEF1A1P38 RPL19P20 TPT1P11 RP11-342F17.1 RPS2P35
EEF1A1P12 GRIK5 CPNE5 FXYD6 TPT1P12 EEF1A1P25 EPAS1 ADAMTS18 RP11-296A18.5 RPS14P4 KMT5AP1 DEGS2 TSPAN11 PDLIM1P1 KCTD12 RP11-520P18.1 EEF1A1P29 MTND6P4 MIMS3P EEF1A1P33 ACTN4P2 GAPDHP67 EEF1A1P19 MTCO1P2 RP11-568J23.1
RFK RPL7P26 ACTG1P16 CTD-2013N17.1 HOXA10-HOXA9 RPL12P15 OR5AK4P RP13-88F20.1 RPL5P9 JAG2 RP11-112J1.1 RPL5P18 EEF1A1P28 GAPDHP46 RPL36A-HNRNPH2 ANGPTL5 RP11-771F20.1 RPL5P5 STOM RP11-706O15.8 RP11-432F4.2 RP11-10D7.5 GS1-257G1.1 MYRIP ITGB4
RP11-14C10.2 RPL23AP57 SOX13 PABPC1P10 GS1-184P14.2 RPL3P7 RPL7P59 EEF1A1P22 RPS10P27 RPL21P4 EEF1GP3 CTB-47B11.1 CTB-49A3.1 RP11-104D3.2 NAP1L4P3 RPL18P11 EFCC1 FLI1 HOMER3 RP1-292B18.1 GAPDHP25 EEF1A1P4 RPS2P2 RP1-228H13.2 RPL10AP6
TKT ACTG1P15 FTH1P7 SUMO2P18 AC000089.3 EEF1A1P32 RP11-396M11.1 NACA2 DENND5B RP11-219G10.1 CTC-281F24.2 RPL7P36 AIF1L REC8 CRACDL RP11-685B14.1 OR5AK2 RPL13P12 RPS4XP22 BTF3P12 AC016894.1 GPR62 RPL7AP6 CPLX1 EEF1A1P24
EIF4BP9 RP11-58A17.2 TLE3 YBX1P6 RPL7P12 RPL29P7 HNRNPA1P65 RP11-159H3.1 GATA3 RPS2P48 FOXN3P1 EEF1A1P9 AC073464.11 UBTFL8 SLC10A6 ADA2 RP11-956J14.2 RP11-144C15.2 AC009414.1 OR5AK3P EIF3LP3 RP11-286H14.4 FTH1P21 AP000281.1 PMCH
FTH1P1 MID2 RPL23AP51 CNN2P8 RP11-444J21.2 GAPDHP63 RPL7AP58 HNRNPA1P12 NR2F2 RP4-706A16.3 HNRNPA1P61 ZNF804B AC068137.13 BANF1P3 NRBF2P1 CNN2P4 VEZF1P1 ST3GAL2 RPS3AP9 RCN1P1 WDR45BP1 RP5-1057J7.1 PPP1R14BP2 WWTR1 KBTBD6
RP11-183G22.1 RPSAP18 PBX2 EEF1A1P13 HNRNPA1P52 HNRNPA1P56 RPSAP29 RPL5P30 MKNK2 RPL7AP8 RP4-595K12.1 BTF3P13 SC22CB-1E7.1 MEX3A RP11-277B15.1 CTB-50L17.2 SINHCAFP3 RPL15P4 SNX19P3 RPL4P2 RP11-553P9.1 LINGO1 NFIC HNRNPA1P21 CTD-2576F9.1
RPS3AP52 CFL1P2 UBE2R2 RPL17P26 HNRNPA1P34 RTN3P1 RPL23AP71 RPL29P12 TMC7 AQP6 RPL7P33 RPLP0P6 LDB2 RPL12P19 RP11-9L18.2 RPL17P44 EEF1GP8 RP11-345K20.2 EEF1A1P34 GCOM1 RPL7AP34 LPAR5 HIP1 APOBEC1 RP11-459A10.1
EIF4BP7 BCAM NRP2 SLCO2A1 RPL21P9 RPL7P47 PDLIM1 RP3-445O10.1 RPL10P1 RP11-193H5.2 RPS4XP2 ORAI2 RPSAP75 RPSAP67 EIF4BP5 RP11-331F4.1 RPL13P RP11-334E6.2 RPS15AP5 PGK2 PIDD1 RPL5P29 RPL21P104 GCNT2P1 CAND2
CSNK1A1L EEF1A1P17 AC005522.6 C5orf24 EMCN AC092569.2 RPS6KA2 HSPA8P20 EEF1A1P7 HNRNPA1P35 CTNNA1P1 HMGB3P5 CHIAP3 MSI1 GAPDHP69 RPL18AP14 RP11-352E6.2 ACAD11 FAM120A2P SLC5A10 HNRNPCP3 OSBPL9P1 RSL24D1P1 COX5BP8 CTB-23I7.2
ATP1B3P1 LAP3P2 APCDD1 GOLGA7B CMBL AL772307.1 PLTP HNRNPA1P69 INO80B-WBP1 ALDH3A2 CRTAC1 ST13P14 TCIM RPL7P48 RPSAP2 SERBP1P3 HMGN1P36 GS1-44D20.1 CYYR1 SCX HOXA11 RP11-129H15.4 HMGB3P17 ACTN4P1 BKGD
